# Systolic blood pressure (automated reading) 4080 raw

Organism: Homo sapiens
Source: Enrichr library UK Biobank GWAS v1
Set type: genes mapped to variants associated with a trait
Resource: https://www.ukbiobank.ac.uk/tag/gwas/

Genes (334):
ABHD17C, ADAMTS8, ADGRL2, ADH1B, ADK, ADO, ADRB1, AGBL2, AGT, AMOTL2, AMPD3, ARHGAP24, ARHGAP42, ARRDC5, ARVCF, ATAD2B, ATG7, ATP12A, ATP2B1, ATXN2, AUTS2, BCAR1, BCAS3, BMAL1, BSN,
BUD13, C8orf17, CABCOCO1, CACNA1D, CACNB2, CASZ1, CCDC88A, CCN3, CCNYL1, CDC25A, CDH11, CDK6, CEP68, CERS5, CFDP1, CHID1, CLCN6, CNNM2, COL21A1, CPEB2, CPEB4, CPS1, CRK, CSK, CSTPP1,
CTNNB1, CTNND1, CWF19L2, CYP1A2, CYP21A2, CYP2C19, CYP2C9, CYTH1, DBH, DDI2, DNAJC12, DOT1L, DPH1, DUSP16, EBF1, EBF2, EDEM3, EFEMP1, EFR3B, EGFL7, EHD4, EIF2AK4, EML1, EPB41L2, ESR1,
EXD1, EXOC3L2, FAM13A, FAM193A, FBN2, FCSK, FER, FERMT2, FES, FGD5, FGF5, FGF9, FGGY, FHL5, FIGN, FN1, FNDC1, FOLH1, FRYL, FURIN, FZD2, GAPVD1, GATA2, GATA4, GEM,
GJA1, GLYAT, GOPC, GOSR2, GRIA2, GTF2B, GUCY1A1, HAUS4, HDAC9, HFE, HIC1, HIPK2, HIVEP2, HIVEP3, HLA-C, HLA-DQB1, HNF4G, HOXA13, HOXD3, HYI, IGF2BP1, IGFBP3, INPP5A, INSR, IP6K1,
IPO11, IRAG1, ITGA9, ITGB5, JAG1, KANSL1, KCNJ11, KCNK3, KCNQ5, KIF4B, KLLN, LATS2, LCORL, LDAH, LHFPL2, LINC01550, LINC02871, LINC02875, LRRC10B, LSP1, LY6E, MAD1L1, MADD, MAP3K19, MAP4,
MAP9, MAPK4, MAT1A, MCF2L, MECOM, MFHAS1, MKLN1, MMS22L, MPPED2, MRC2, MSRA, MTERF1, MTRNR2L9, MYEOV, MYH6, MYO9B, MZT1, NAA25, NAA60, NAB1, NADK, NCAM1, NGF, NHERF2, NIN,
NMT1, NOC3L, NOS3, NOX4, NPEPPS, NPNT, NPPA, NPR1, NPR3, NT5C2, NUP160, OLA1, OPRL1, OR4A5, OR4C12, OR4C13, OR4C16, OR4C46, OR4C5, OR8U3, OSR1, PABPC1L2A, PALLD, PALS2, PAQR5,
PAX2, PDE3A, PGPEP1, PHACTR1, PHF21A, PHIP, PIK3CG, PINX1, PKN2, PLEKHA1, PLEKHG1, PLEKHM2, PLPP3, PODXL, POM121C, POP4, PPARD, PPL, PPM1E, PRDM16, PRDM6, PREX1, PRIM2, PRKAG2, PRKD3,
PRRC2A, PRRT1, PTPRD, PWWP2A, RABL2A, RALGAPA1, RASL11A, RBM25, RERE, RGL3, RGS19, RORB, RPH3A, RPS27L, RSPO3, RSRC1, RXFP2, S1PR2, SBF2, SCAI, SEPTIN9, SETBP1, SGIP1, SH3TC2, SHB,
SIK1, SIPA1, SKOR2, SLC10A4, SLC14A2, SLC20A2, SLC2A4, SLC39A14, SLC39A8, SLC4A10, SLC4A7, SMARCC1, SMG6, SNRNP70, SNTG1, SORCS3, SOS2, SOX6, SP140L, SPECC1, SPIN3, SPRY2, SPSB1, STAT3, STK25,
STK38L, STN1, STX4, STXBP5, SUGCT, SVEP1, SWAP70, SYMPK, SYNPO2L, SYT13, TBC1D1, TBX2, TCF20, TCHP, TEX2, TFAP2B, THADA, THBS2, TIE1, TMEM161B, TMEM18, TNKS, TNRC6A, TNS1, TNS2,
TRIM48, TSHZ3, TSNARE1, UBQLN2, UFL1, UGT2B7, ULK4, UPF3A, USP34, USP36, USP38, VARS1, WDR7, WNT1, WNT2B, WNT3A, WNT9A, WNT9B, WWP2, XYLT1, YEATS2, YTHDF3, ZBTB10, ZFAND2A, ZFAT,
ZFHX3, ZFHX4, ZIC3, ZNF318, ZNF366, ZNF467, ZNF618, ZNF827, ZNF831
